Structure: lymphoid progenitor cell
Species: Danio rerio
Database: Alliance of Genome Resources curated wild-type expression
Description: A progenitor cell restricted to the lymphoid lineage.
Identifier: ZFA:0009355
Synonyms: lymphoid progenitor cells
Parent terms: is a hematopoietic cell
Child terms with annotated genes: pro-T cell (6)
Aspect: zebrafish anatomy

Genes expressed here (6):
- rag1 (recombination activating 1): (Larval:Day 4, RNA in situ) PMID:22800338; (Larval:Day 4, RNA in situ) PMID:23122293; 8 more
- npm1a (nucleophosmin 1a): (Adult, RT-PCR) PMID:20197555
- mpx (myeloid-specific peroxidase): (Pharyngula:Prim-5, RNA in situ) PMID:35203601
- il7r (interleukin 7 receptor): (Larval:Day 4, RNA in situ) PMID:23213226
- npm1b (nucleophosmin 1b): (Adult, RT-PCR) PMID:20197555
- ikzf1 (IKAROS family zinc finger 1 (Ikaros)): (Larval:Day 4, RNA in situ) PMID:19139076; (Larval:Day 4, RNA in situ) PMID:23213226

Further genes annotated to more specific terms (5):
- ndrg3b (ndrg family member 3b)
- lck (LCK proto-oncogene, Src family tyrosine kinase)
- ndrg1b (N-myc downstream regulated 1b)
- ndrg3a (ndrg family member 3a)
- lcp1 (lymphocyte cytosolic protein 1 (L-plastin))
